Nkx2-9
Mus musculus, miEAA, miRTarBase mature

microRNAs (7):
- mmu-miR-452-5p
- mmu-miR-466d-5p
- mmu-miR-466i-5p
- mmu-miR-466k
- mmu-miR-466l-5p
- mmu-miR-466n-5p
- mmu-miR-669d-5p
